DCP1A (decapping mRNA 1A) (part 1 of 3)
Homo sapiens, TFLink, small- and large-scale evidence

Targets (9375):
SERINC1, FRG1, TENT4A, PCGF5, PARP3, FAR1, HDGFL2, HPS1, TRMT10C, GNE, GLDN, ENHO, ATG3, NALF2, JOSD1, VRK2, SLX9, AK5, CERS1, C19orf53, OTX1, CYFIP2, COIL, SUN1, GDPGP1,
NRBP1, SAP30BP, SPG7, XYLT2, AGPAT1, MDM4, FAH, MBTPS1, ZNF687, XPO5, PPIL3, ELL2, UBA2, MTERF4, FBXW9, HARS2, CCDC136, TTC19, PDF, INTS12, CHEK2, C18orf21, ETNK1, SSRP1, TALDO1,
HOXB7, OAZ3, NUF2, ELFN2, DLC1, RAB5C, GATD1, PHTF1, SOX9, TMCO1, CARMIL3, PSMA6, RASA2, RAD17, LRRC49, RNF128, SEC61A2, CFAP52, CKAP5, STRADB, PARVA, CREB5, ZNF607, NCSTN, SOS2,
BCAS3, ZCCHC17, PHF19, SNRPD1, DCP2, USP28, SBF1, GPR157, HOXD1, GNAS, NOS1AP, DNAAF19, R3HDM2, RPL26, MCFD2, CIB2, MSX2, BNIP1, THAP10, GATAD2B, TLE4, DRAM1, PITX3, TMEM70, SLC60A2,
NAPB, TUBG1, SCFD2, ORAI1, ZNF213, SPATA7, RNF121, RBBP8, ARIH2, TRMT10A, ZMIZ2, RNF44, VWCE, DSTYK, WDPCP, KATNAL2, BBS2, IRAK2, MAP4K5, STK38L, CBX6, DYNLT1, STYXL1, ZNF287, MCL1,
EEF1B2, CERS6, PPIB, TOMM40, CCDC22, S1PR1, HMCES, C22orf23, UBASH3B, RRAS, C1orf21, MAN1A1, BCL2L13, COMTD1, ABHD14A-ACY1, RRP36, TMEM161B, VPS26A, KCTD10, IL17RB, RFC3, TMEM242, ABTB2, EIF3J, FARSA,
GPRC5C, ICA1L, ADAMTS3, ERC1, DNAAF1, HSD17B4, MIMS1, MEAF6, GATB, HOXB9, PACRGL, MAPKBP1, SNAPC1, TMEM256-PLSCR3, CLIP2, FOXRED2, SLC7A5, TRAPPC8, PLD3, SYNJ1, ZCCHC9, AMOTL2, ATP1A1, LRRC37A3, MRPS10,
FCHO2, BRI3, CDHR3, ZNF148, PHF7, C1RL, ARL6IP4, MTIF2, TNPO2, CLP1, FOXK2, RAB5B, HPCA, PRDX5, HEATR1, PTK2B, CSNK1A1, TPMT, NUP42, FBXO45, ASAH1, DAB1, METTL22, DACT1, ZNF391,
DSP, TCFL5, DUSP13B, KATNA1, KLF10, MICAL3, STARD8, DSE, CDK17, CREB3L2, TTC39C, METRNL, BTBD2, ZNF395, VPS35, SLC38A11, SNX13, RPL7L1, BHLHE40, NDUFV3, MTCP1, KRT8, CCDC112, CMTM8, CDK11B,
H3-3A, COL6A2, ERCC1, PRMT9, ITGB8, MARCHF10, GFI1, RRP15, PXYLP1, ZSCAN12, FBXO2, CYB5R1, SGO2, PDGFA, BEND3, OS9, PFKFB3, ASMTL, OSBPL8, LMLN, CDH2, GTPBP1, RUSC1, MRPL3, C7orf57,
PHLDA1, GLA, HINT1, GPR21, UBE2R2, ACSS2, AHNAK2, TXNL4B, SEC61A1, CTDSP1, KLHDC4, ZNF746, PDCD6IP, PLAGL2, C19orf25, MACROD2, LDHA, NSD2, GADD45A, DHRS4, TMEM128, NFATC2, CARHSP1, KBTBD8, POLQ,
SETD3, LGALS8, MTA3, PPFIA4, APOO, RNF169, STARD5, FTSJ1, PDCD7, TBPL1, NUDT4B, NR3C1, SLC6A15, SNRPA, TMEM45A, ZBTB26, ANXA11, RBM27, CPLANE1, PSMG3, THADA, ZBTB9, PRADC1, RNF214, C1orf185,
TRIM9, PSMA4, INPPL1, SORT1, DCLRE1C, NPB, DSG2, COX4I1, DHX8, HOXA9, ADAM15, MCOLN2, KDM8, PTPRG, MAP3K9, TLE6, REV1, NUP188, H1-2, STYX, TTYH1, CDK8, ACAD11, TIMM17A, POLR3A,
NDNF, GBF1, KLC2, CNOT3, VPS13A, EEF2, GET1, ZUP1, MYLIP, ECRG4, CYB5D2, EXPH5, SENP6, MTX3, PHAX, PXN, FCSK, DNAJC10, SYCP2L, GPCPD1, BMP1, KLHDC8B, UTP6, ZYX, RAB3GAP1,
CLEC16A, PTPN11, APOOL, RNF126, C1QTNF8, TOMM6, CLDN1, PYURF, FNIP2, KCTD3, AMMECR1, TRAPPC6A, ATP5F1C, SH3RF2, C19orf44, SPOUT1, PSMD6, PSMA7, GPATCH11, TRNAU1AP, TACO1, IMPDH2, YBX3, USP15, VPS33B,
EIF2S1, NUP50, ZNF770, FAT1, ROCK2, PPP2R5C, COMMD8, CDC42SE2, SMU1, ST3GAL2, MICOS10-NBL1, ZSCAN9, HOXD3, RIDA, IFT56, GGA2, ZNF664, MTMR14, TP53RK, REEP4, HES6, ARSA, ZNF625, RAPGEF4, MED1,
KAT6A, HACL1, EBNA1BP2, HOXC6, RPS6KC1, TNFRSF19, COX17, FBXL12, CBR1, SLMAP, CROCC, PDCD2L, CFAP119, ATF7, ENPP1, CRADD, ALK, TSPAN14, PKMYT1, CCDC92, PARD6A, MAN2B2, ESR2, LRRC23, SMC3,
CUEDC1, MRPL2, PSMA2, PIGL, SDHAF1, RASSF1, JAGN1, ARF1, POFUT2, TMEM14A, BACE1, TOR3A, RANGRF, COG4, HADHA, CD68, EEF1AKMT4, CSTF3, CALR3, TBC1D12, MYO1F, EHMT1, ACE, ADAM9, SH3BGR,
CHDH, DGAT1, METTL14, CCDC51, PVR, LSM3, CYBRD1, DLL1, TMEM50A, RBM22, DPM2, DYSF, RSPRY1, ALKBH5, DGCR8, SEPTIN7, ZFAT, BRSK2, CENPBD1P, ZNF280D, ANKRD12, MACF1, ANXA6, CCDC57, POLR2H,
MINDY4, GOLGA7, SH3GLB1, FLT4, FKBP14, DCUN1D5, ZNF460, SH2B2, PSMC2, DENND6B, CAD, UBA6, CPM, CLIC1, NSFL1C, MTERF3, IRGQ, MRPL24, CCNG2, MST1, ARSB, NDUFB4, PPIL2, PSMC3IP, TNFSF9,
KCTD1, ZC2HC1C, ATXN2L, TRMT1, ST3GAL1, WDR97, DCAF13, FRS3, NIPAL1, NUCB2, ZNF781, ERO1B, AP3S2, ITPR2, UBE2L6, HFM1, ZNF799, CNOT8, TEDC2, TAF15, GPRC5A, CLK4, C6orf62, RIOX2, NFIA,
BRMS1L, ANK3, NLN, RASEF, MRPS18B, PML, STC1, GTF2H1, TTPAL, UXS1, EMB, RPS19BP1, ATP13A2, VCPKMT, ZNF195, ANXA7, UROS, TBC1D5, MOB1B, TPD52L2, NELFCD, HAUS1, ASCC1, BSG, ZNF536,
RNF114, ZFP36, UTP23, ARHGEF17, CCDC25, SCARB2, B4GALT2, PIKFYVE, ZNF843, LIMK1, NQO1, SRP9, CACFD1, SMC6, C12orf43, CADM4, CFD, AQP6, ZNF239, EIF1AD, ZDHHC9, USB1, PAAF1, MYH10, SLC25A44,
NDUFB8, NPIPB2, USP11, RHOBTB1, SERPINH1, SLC25A13, SLC29A3, ENTPD6, PRELID3B, ENOX1, BORCS8, POLA2, CHD7, STX17, TSPAN1, DDX39B, NUDT4, RPH3AL, ST7L, THUMPD2, INCA1, ASNSD1, DERL2, C6orf47, RAMAC,
SCYL2, CORO6, HOXB5, GPHRA, KSR1, POLR1F, NDUFAF2, LEO1, MFAP3L, F11R, PDIA3, PSMD4, PRKAB1, ZNF317, DOP1A, HNRNPUL1, GLTP, PCBD2, MSX1, PPP1R3E, IRF2BP1, HERPUD2, UBE2H, CDKN2D, HAX1,
CLOCK, HSD17B6, DHDDS, POLR1D, CHST10, RBM12, KEAP1, FERMT1, ADAMTSL4, NCBP1, TBC1D4, SAP30L, NUDCD3, MIIP, SOCS3, SLC35B4, SLC12A9, ZNF496, GDAP2, MTPN, ABCF1, STK3, ORC2, TMEM138, HMOX1,
TKFC, BTBD10, XPOT, C6orf52, ENC1, PSMF1, MBD3L1, ZNF791, MICALL1, TRAPPC2B, VENTX, ZNF852, PDP2, ZAR1L, ENKUR, SF3A3, KIF20B, DYNC1H1, SENP5, CEP89, IRF1, STRA6, GALNT16, GMDS, UBE2V1,
CCNB1IP1, COL7A1, FNDC4, USP33, LAMP1, MRPL48, IGF2R, COG7, CDIP1, PRIM1, LIN7B, ITGA7, SDHD, SBF2, BBS10, CTSD, DNAJC4, DRAXIN, SLC25A25, MYDGF, ICE2, NOC4L, MIS18BP1, DPP8, DHX36,
TMEM25, RANBP9, MZF1, AMPD3, KIFC1, OVOL2, OGDH, MGAT5, NDUFS4, LEAP2, SEC22B, METTL6, SCOC, PSMD7, C21orf91, CAPRIN2, STK4, TDG, SLC25A6, ARPC5L, CDKN2B, MAPDA, PHC3, CCDC163, SERPINE1,
STRN4, CCDC12, DYNC2I2, TMSB15A, MRPL38, MARCKSL1, PRPF38A, CDCA4, POGLUT1, IL15, TFDP2, CHFR, CPSF7, RACK1, MARK4, ATAT1, UBE2D1, RBM4B, SOCS7, GAB1, SNRPE, EPCAM, SCCPDH, FAM174A, CHTOP,
SMIM15, SIM1, RANBP1, TMEM170A, DNAJC3, PNPLA2, CENPS, DRC8, OBSCN-AS1, DNM2, CSRP2, CEMP1, CC2D2B, SLC35E1, CCSER1, FBXL20, OSMR, ARL6IP6, FTSJ3, ARPC4-TTLL3, LARP1, OXR1, RBFA, TRMT6, KLHL7,
SPAG5, AGO1, SGK3, IVD, SHISA6, PHKG1, GNAI1, LRIF1, ANO5, TMED8, BLOC1S1, RASL10B, CREBL2, TTLL5, TSEN34, SMURF2, MIA2, SHROOM1, AGBL5, TUBGCP6, MRPS23, COA5, CPSF6, SPRING, ARHGAP1,
PIP5K1C, TMEM121, TAB1, C3orf52, MRPL16, COX7B, CSPG5, DUSP10, NID1, LTO1, CLIP3, TOP6BL, SPIRE1, CPLANE2, RRN3, TMED2, GPSM2, PCGF2, PPM1E, MAU2, MOB4, ANKRD11, SPAG9, PYROXD2, MCAM,
STX12, PLS3, DNAH14, RPL39L, GPD1, PAF1, PRKAA1, RPS3A, HIGD2B, DHX40, TMEM39B, HNRNPL, TMED1, MYOZ3, KIF3B, RNF145, BAG2, DDX51, SLC25A33, TJAP1, HNRNPR, ZNF517, ZNF256, PPP1R15A, CDK6,
PAM, METTL2B, TRMT44, TIGD6, CBLL1, TEKTIP1, LNP1, ZNF780A, GTF3A, KCTD19, WSB1, MORN5, FZD1, KPNA4, KIF1A, HMGCS1, GLT8D2, ZNF784, QSOX1, BCAR1, ITSN1, TMEM79, HOOK2, ARL2-SNX15, NAGPA,
TRAPPC12, RNF13, ABCC5, ACOT2, ELMOD2, VMP1, RPLP0, CEP120, TIA1, FOXO3, RFC1, LNPK, WDR31, COPA, B3GALNT2, ZNF235, DHCR7, KCNT2, NEO1, NR1H2, RPL32, SALL4, HNRNPH1, VPS36, TMEM74B,
DENND1B, ACTR10, DOP1B, SERGEF, USP47, DPP3, TRIP6, TMEM187, ACSF2, HMGN2, TOE1, SCP2, RAPGEF6, GDE1, MBIP, ADPGK, COL9A2, FIP1L1, POLR2A, PELP1, PNP, BCL10, CCNE2, GTF2F1, POLDIP3,
NCBP2AS2, OXTR, GLIS3, ATP6V1D, IL10RA, UBE2G2, PRKD2, SETD7, JUN, CACUL1, NOTCH1, RHBDD2, PCOLCE, HASPIN, LMNB2, ACSL3, NOD1, FBXO42, SNTB1, HSD17B11, UBA52, CELF5, FLYWCH2, CD99L2, DNM1L,
PCYOX1L, ID3, CD46, SLC5A3, MOK, TGIF1, WWP1, KIF27, PRPF40A, RAB10, MED25, SEPTIN1, SLC25A16, PTDSS1, ACAD9, RANGAP1, MCM2, MRPS18A, MEGF9, MADD, EXOSC9, BRF1, ZNF672, FDXR, ZNF286B,
POLD4, CLK1, SLC2A4RG, LGALS1, NMRK1, IFFO1, CWC22, STX18, RREB1, ANP32A, ELP6, PRPF4, MYL5, NUDC, ERO1A, LAMA4, CDC42BPB, SPRTN, TUBB1, ACTR1B, RNF10, CMAS, ARF3, THUMPD1, GIGYF2,
PARD3B, CEP55, DMGDH, DDX23, PGGT1B, KPNA6, PLEKHO2, CRYBG1, EIF3E, H2AZ1, SLC39A14, DNAJC5, TPRKB, SNRPD2, PEX16, PAX6, LRRC28, FAM222B, CENATAC, RPS20, ZNF707, TUSC2, FSAF1, RPS17, NCAPH2,
FCF1, TFDP1, RTL10, HECTD1, BCDIN3D, HBS1L, RNASEH1, IL10RB, GNL2, RSRP1, RGS6, NDUFB7, ALG10, PRKAB2, SCN5A, TFCP2, OGFOD1, REXO4, GADD45G, ZFC3H1, CROT, CCNL1, ESRRB, SLC6A8, ARID1B,
MDC1, CASKIN2, DCAF4, ZHX1, ELL, TTC23, ERVK3-1, SHROOM3, WDR20, HP1BP3, ENO1, NUP88, TMEM14B, ETFRF1, POPDC3, PDXP, PHKA1, CCDC120, TFAP2A, ARMC3, FUCA2, MESD, HJURP, LXN, TESMIN,
GOLGA3, USP31, LTC4S, CHUK, KDM6A, ASTE1, METTL23, TRPM4, NUDT21, POLR1G, SIPA1L3, TMEM167A, DLG2, UBE2T, ARFGEF3, PLAAT1, RPN1, COPS2, MZT1, GNB5, GTF3C1, PDE6D, KLHL5, ZNF787, VSIG10L,
UTP20, RAPH1, IRF2, CHEK1, HPS5, TSPAN9, CNPY4, SS18L1, TMCO6, ADARB1, USP19, ZNF205, SASH1, SMARCD2, TRDMT1, CAPS, SNX27, INPP5F, LRRC57, AFG1L, CLCC1, BZW1, POLR2K, METTL8, PYM1,
TRAF2, ZSCAN21, GBX1, SLC33A1, ARHGEF26, RRBP1, SLC16A5, CCDC40, FYTTD1, FAM217B, H3C1, ATP10D, SELENOP, LRP8, POLD1, ODAD1, CFAP57, STIP1, VEZT, NIT2, CCDC69, ATP6V1G2-DDX39B, UPP1, SHARPIN, TMOD3,
CLASRP, INTS9, LRFN3, CACNA2D2, GALNTL6, SCARA3, MOGS, MGMT, CRELD2, TAF3, DLX4, MEMO1, PQBP1, DCTN5, DAXX, DNAJC18, ING3, PLEKHH2, CPEB4, CAPZB, ELOVL3, CDKL2, JUNB, CCDC24, KRTCAP3,
TSACC, STUB1, TMEM52, DMTF1, BCL11A, FCHO1, EXOC1, INTS2, SERF2, ZNF571, PKD1, PSMD1, INAFM2, FMNL2, THRAP3, ORAI3, TSEN15, PRKCSH, THAP2, CADM1, CYCS, SLC25A45, GFI1B, SLC67A1-AS, RSPH4A,
THBS4, METAP1D, SIAH2, ZMYND11, PHLDA2, DBF4B, PLLP, ALKBH7, DHRS11, EXOC7, S100A2, NME6, TCOF1, JADE1, SLC27A3, CPNE2, PTK6, ASAP1, PAK1, TNRC6B, ACAT2, MKRN3, ST6GALNAC2, CAPN12, IFT140,
POLR1H, EIF2S2, SRSF8, SRF, WDR55, CDC6, PPP2R3B, STIM2, MRPL50, HDAC7, IAH1, ISG20L2, NFIB, DMAC2L, TSPOAP1, BAZ1A, ZNF18, CCDC18, FOXL1, NF2, KCNK5, ZNF354B, GNL1, UBTF, SCAI,
PFN1, PRKRIP1, ZNF646, SPRED1, SLC16A3, NCOA1, PFKP, CAMKMT, CPNE1, ABITRAM, KDSR, CTSV, PDCD4, ERFL, SMARCAD1, PEX26, CDC14A, RAC2, SNAP23, RPUSD3, RPL22, CEP20, PPP1CC, PSME3, DCK,
FBXW2, L3MBTL1, MRPL42, ZSCAN23, CCDC86, CEP15, PLCXD1, CCPG1, ECSIT, CLDN6, PPP1R35, CRNKL1, FNBP4, TUB, PBX3, SUGP1, SS18, WDCP, CDH24, ATP6V1E1, MRPL37, ZBTB43, CDKN3, TASOR, IL17D,
WDR89, SLC34A1, COMMD10, CSNK1G2, LMTK2, DHFR, HEXD, DHX29, MAP3K5, EMC7, NR3C2, POU2F1, FAM228B, CDC42EP1, RAP1GDS1, ACACA, VEGFA, TAF10, CITED2, CIT, SAR1B, KMT5A, FANCL, VPS37A, TIMM8A,
ZBTB47, LARP1B, SEC24B, MFSD12, RAD51AP1, EEF1AKMT3, VPS37B, TBCCD1, RNF103, YIPF3, RETREG1, IFRD1, TIGD3, RWDD1, MYO9A, PDLIM7, HACD2, HNRNPLL, TMBIM6, TMEM35B, APMAP, THAP1, RPS15, FAM76B, ABCB10,
SH2D3C, SLC25A28, TM7SF3, GINS2, GPANK1, PTMA, THTPA, PLK1, FAM50A, SH2D3A, TIMM9, TRAPPC10, EHBP1, HECTD2, KLHL18, SCAMP1, SMIM7, CDADC1, TP53INP1, SLC25A3, SLC25A11, TAX1BP3, SNUPN, MED29, TZMP1,
LRP3, AKIP1, VPS25, KAZALD1, SYPL1, EPC2, RPRD1A, THAP4, RNF8, PIEZO1, GANAB, HMGXB3, TMEM237, MPC2, BBIP1, PALLD, NUFIP2, CDK16, TWF2, CAB39, PIAS2, PCYOX1, GFPT2, STMP1, THOP1,
HOXA3, LYRM9, CALCOCO2, CRHR1, C11orf71, TCAF2C, SERPINB6, TTLL11, P4HA1, AKT1S1, GLYCTK, YIPF6, HBEGF, HPF1, USP43, RALA, CCN2, ARL9, APLP1, BKGD, RBM12B, C2CD2L, MFN1, HAGHL, FNIP1,
SPIN1, NEK11, C5orf63, GGACT, ABLIM1, POP4, NT5C3B, ANKRA2, METAP2, CTBP2, SOAT1, KNOP1, SP6, LIF, ESF1, SETD2, MSH2, KLHL12, HUS1, MIGA1, E2F5, MORN4, POLR2E, KIDINS220, FOS,
FH, SCAF8, CDK10, CASP7, ZNF616, SHC4, HELQ, GABRB3, LUC7L3, SHISA2, NARS1, PGAP3, EIF4A2, FKBP7, TRIM27, ALG9, NT5M, CPT1B, CAND1, URI1, MAFF, KRTCAP2, AIMP1, CPSF1, SDHAF3,
FAM135A, SRRD, KPTN, ZC3HC1, IARS1, FANCD2, FBXW5, SETDB1, NDUFV2, PRR11, PREPL, KMT2E, OXA1L, HSD17B1, UBN2, PCNA, CCSER2, TMEM183A, NKIRAS2, BBS5, SCAMP2, INTS6, SP3, PEX3, BMAL2,
MDFIC, PAIP2, LRRC56, PKD2L2, ZNF580, CYRIB, EOMES, WAC, MTRFR, RPN2, C8orf88, TMEM117, CCDC88A, UQCC2, ATP6V1G1, EXOSC7, UBE2V2, MOCS3, EPDR1, VPS39, NFKBID, ARFGEF2, FASTKD3, TXNDC11, TMEM185B,
ILKAP, CNOT4, ZNF429, NRBP2, PPP2R5D, GJC1, TOX4, PUM2, TNIK, PROKR1, DENND5A, PFDN2, YAE1, PRPSAP2, WDR59, NECAP2, ZKSCAN5, VAC14, FSTL3, SEMA3G, COLGALT1, DYM, CAPN1, NOS3, ABHD12,
POC1A, NLK, ZKSCAN4, ZSCAN20, DYNLRB1, SGPP1, IGFBP3, ACIN1, PTAR1, FDXACB1, CCDC8, FOXK1, SMARCA2, TUBG2, ACBD5, ZC3H3, RPL17, CDK2AP2, GARRE1, NPHP3, CALM1, COX5A, EMP3, TBC1D30, YEATS2,
WWP2, PRRC1, CTC1, IGHMBP2, MIGA2, ZNF888, PDXK, SPNS2, LSM14B, UBE2W, MEGF8, PJA1, SIRT7, PIGW, OSTM1, GLB1, UBE3A, CORO1B, KLHL25, AGAP1, PYGB, MMADHC, INTS1, FAU, ANKIB1,
SRRM2, H2AC20, HS2ST1, ANKRD50, TMEM254, SUOX, CISD2, DCUN1D4, GSTCD, PRELID1, MFSD8, WDR5, NOPCHAP1, BUB1, ELOVL7, IKZF5, LONP1, USP48, AP1M1, DMKN, SUN2, KIF11, PMP22, FBL, SPESP1,
HACD1, AIRIM, ABHD5, PHF21B, FIGN, ACADM, CDS1, CALML6, ASTN2, ZNF565, UQCR10, ZFYVE19, RPA2, GRN, ITM2C, TBC1D23, PRMT2IP, SBNO1, ZNF506, CTSB, ZC3H14, BTBD7, LPXN, SERHL2, NPW,
BABAM2, UCK2, DDX59, FLOT1, EIF4E2, DHTKD1, MAK16, ZNF394, ZNF879, SH2D5, PELI1, NIF3L1, ZNF250, PSMA1, P2RY11, LRRC45, DESI2, SOCS4, MAG, TBP, GDF9, POP1, TDRD3, IRF3, RNF31,
MSMO1, QTRT1, USP5, PI4K2A, OTUD4, PLCB3, RC3H2, DALRD3, CSTB, ATG101, RHBDF2, NCK1, DNAJC25, CBX1, AGO3, RBM19, SLC49A4, TBC1D8B, KIF2A, TRAPPC14, GUK1, ZNF431, GPI, TGOLN2, ZNF511-PRAP1,
TAFA2, VSIG10, SESN2, SKIDA1, CDC42EP4, SLC25A35, ARL3, PNMA2, C9orf85, BAIAP2L1, EFEMP1, UNG, AAGAB, ANKMY2, NMRAL1, PIM3, FASTKD2, CABLES2, ERI1, EFCAB6, CDCA3, KAT2A, SMC5, FOSL1, GPHRB,
SLC37A3, NAT14, ATXN2, TEX261, PPCS, CEP128, PPP1R8, PRSS12, CYTH3, PRPF8, USP38, HECTD4, FLII, PM20D2, CYB5R4, UBE2J2, ARMC5, YWHAZ, EPB41L5, PPP4R1, JMJD8, BGLAP, GRIPAP1, PMPCB, MAP2K7,
FAM204A, RTRAF, LENG1, SORD, IPO13, ARHGEF12, POR, SKA3, CTBS, PPP2R5E, STX1A, RASL11B, CISD1, ARID2, TSGA10, SIX2, FAM133B, HSPA8, EXOSC2, ZNF70, RPL12, ORMDL1, FOXD1, FAM161B, COX7A2L,
TSN, GTF3C4, PRR16, NSMCE3, ZBTB16, ZNF268, BRSK1, CUL3, FBXO7, RRAS2, SLC27A5, HS3ST3B1, ADD3, CAMTA1, SOX6, TFB1M, CDAN1, PPIP5K2, TTC1, TDH, UBE2D4, CNBD2, E2F7, CREB1, SWT1,
WEE1, RAB11FIP2, KIF13A, MXD1, AHR, ZCCHC2, TGIF2-RAB5IF, KMT2C, SPIN4, PIH1D1, MTX1, LOXL3, ZBTB24, TSPAN31, CLPX, NECTIN3, KIAA1191, CHKA, TRIM11, MTMR2, FAM168B, DNAI4, C15orf40, WIPF2, DUSP1,
TECR, FAM199X, RPAP1, CHN2, TAB3, NRSN2, SLC9D1, OTUD3, GRK2, PEX7, CHCHD1, NMT1, KATNIP, FBXL15, AFDN, XPO4, MXD3, HM13, LRRC75A, GPR39, PIGS, C3orf80, FBXO17, CDC42SE1, TMEM134,
ATP6V1C1, LSM14A, LUC7L2, APBB1, RIOK1, LDLR, MED11, NET1, NBEAL2, CATSPERG, MOB3A, ZFYVE26, SMAD2, GDAP1, CAB39L, MACROD1, LMBRD1, COA4, ITGB1, WDR24, TNFRSF12A, KLHL24, SAR1A, RPL36A, SEC14L1,
STUM, PACS2, TUBD1, TSNAX, RDH10, CCDC15, HSF2BP, CKAP4, HAT1, DIABLO, ZNF433, VGF, ETS1, POLG, ZFAND3, PBLD, CDIN1, CHAT, UNC13D, SLC35A2, PLCL2, ZSCAN29, CDK2AP1, TYW1B, TEX30,
NEURL1B, CRELD1, ATG12, MALSU1, ACADS, RIOX1, H2AC7, H2AX, LRRC36, KITLG, RPAIN, MTCH1, NAGLU, MRPS30, IRAK1BP1, NIT1, PACC1, CLK2, UBE2F-SCLY, RBM28, TLL2, TSLIG3A, TRAF4, NBPF26, NT5C3A,
CENPP, FADS1, CNOT11, SCD, IER3, SECISBP2, NCOA4, TTC8, COPB1, ANKFY1, CCDC17, ZNF488, HSPA9, MRM2, MTRF1, COMMD3-BMI1, TRRAP, GPSM3, PRDX2, ETHE1, ATP6V0E1, NBEA, UQCRC1, JAG1, ZCCHC18,
SLC2A11, NUP160, L3HYPDH, FSD1L, RTF2, KPNA1, H2AC25, HIP1, MRPS21, GID4, ABCC4, SSH1, FRAT2, TMT1B, C14orf119, ANKRD13C-DT, ZFYVE28, FRAS1, PSMD11, DDX20, CDKL3, ATP5F1D, SHCBP1, YKT6, MAP3K21,
PKN2, MRPL47, FAM110B, PUS10, PAQR4, SLC35E4, TRIM23, IMP4, STOM, EML3, HDLBP, DDX19A, WDR18, PPP3CA, EIF3L, RPL5, TDRP, NEBL, FAM120AOS, CMC2, NUP37, LCA5L, ANAPC13, DYNC1LI2, TOP1MT,
PIWIL4, NDUFAF3, VAPB, SCAPER, SNRNP200, NCKAP1, SLC39A4, UBE2N, CFDP1, RFX2, MCM8, MRPL19, ASB13, NANP, DCAF6, ZNF724, GEM, KRR1, DHX33, OTUB2, NUTF2, YIPF2, FBXO30, PRMT2, DOLPP1,
CARD19, CSNK1D, KMT2D, NEK2, RPE, SERINC4, CRTC3, MTAP, INAVA, KLF4, CHSY3, TRPC1, NUSAP1, DNAAF10, AKAP5, S1PR2, SDC1, TEN1, SH3BP1, MLST8, DDX17, NICOL1, FICD, PRKCD, ZNF850,
ERGIC2, PTPMT1, METTL18, GIN1, VPS28, CHST12, MPV17, TGS1, TMEM217, CYP20A1, KLHL22, EML1, DTX1, TLK1, TET2, DNASE1L1, NUDT16, APBA3, TRAFD1, GLMN, POLR1C, STRAP, ARMC9, CGGBP1, TTC5,
SKP2, DNAJC6, TASOR2, LZTR1, FAM149A, CDC42, ANGPTL6, ATP6V1B2, SDAD1, COASY, FKBP15, ZNF776, TOP3A, PITX1, SERP1, SPTBN1, WIZ, ZNF691, PPM1D, CGB7, GPR137, LOC730098, GPD2, ADGRB1, CTDSPL2,
PHLDB3, ZFHX4, MIER3, H1-10, RPL7, BICD2, PALS2, LRP12, RASGEF1C, CNNM3, SGTB, DTD2, AAMDC, CORO2A, MAPK7, KIF5A, JUP, SUPT20H, SYNRG, SPAG4, DGLUCY, PSMD14, GPX1, DYRK2, GNB2,
CFAP210, KICS2, ZNF263, ADGRA2, ANKRD34A, NFU1, ARMH4, PIGA, OMA1, SEC22C, CFAP46, PENK, PFN2, ANKRD28, PRKCZ, VIPR1, HAP1, ZCWPW1, KLHL32, PALB2, FKBP1B, GTSE1, RAB33B, BMI1, ESPNL,
NKIRAS1, TMEM184C, UBA3, TMEM222, RBBP9, INKA2, ZGRF1, PPFIBP1, LLGL1, SPTB, DPYD, CDK4, ARL1, MRPS2, EDRF1, RABGGTB, DDX24, MRPL49, HOXD8, IFI6, SPECC1, RANBP2, BPGM, RPS3, RAPGEF1,
ATIC, MRS2, UBE2L3, ZNF846, CLK3, PLPP5, MICOS10, PHKB, DENND4A, ZBTB4, TNS3, RBM39, CLDN16, SVBP, TICAM2, ABCB8, JMJD6, ACTR3C, MTDH, STOML1, CERS4, EPHB4, RBM33, NCAPH, ZFP30,
LINGO1, MAP2K4, RFX7, ATXN7L2, ZMYM4, FAM216A, ZBTB40, SHLD1, EIF2AK1, MRE11, RPS15A, SOBP, TSEN2, HAMP, PSENEN, PUDP, WDR93, INO80C, ABCB6, ASXL3, INTS15, INHBA, VAV2, GVQW3, NKX2-5,
LDB1, WRAP73, UVRAG, ATP1B1, B9D2, SLIT2, CORO1C, CCND1, RASL11A, IRF2BPL, SLC16A9, SIX5, AKT2, DPP4, PNCK, SETDB2, CARD9, NXF1, NFKBIL1, NDUFS8, UBE2M, PTPRK, ICA1, SNIP1, DNAJC16,
HAUS8, RAB35, GALK2, MTF2, CA11, RNF220, DGKH, TMEM97, EGLN3, BCKDHA, SLC12A5, AMBRA1, ZBED1, MKNK1, TMEM186, TMEM60, VAT1, VIRMA, EPHB6, SLC25A15, ANTKMT, SF3B2, AMDHD2, PINK1, HAPSTR1,
DMXL1, HMGA2, HNRNPC, BTD, SERAC1, SMG5, KIAA1586, GDF15, HCCS, TTI1, NAB2, MTFR1L, ZSCAN2, MTG1, TTC4, CTNNA1, USP2, EXOSC6, EDF1, EPN1, PPP1R3D, PGBD4, GABPB1, CHD8, ARSK,
MED18, ZNF624, NOX5, TRAPPC1, CYB5R5, BEX3, SF3B6, LRRC46, PRKAR1A, PTRHD1, GTPBP10, GOLPH3, FSCN1, LENG8, NCDN, CNKSR2, SNRPG, FAM241A, SMAP1, TSC22D3, WRAP53, CARD10, NOC2L, BRD9, THAP3,
MYO15B, ZNF430, WTAP, EFCAB14, ZNF180, SMARCD3, CCT2, SCO2, CDKN1C, OCLN, NRARP, ZNF569, ZNF585A, RGP1, PSME2, FAM120A, FAM110A, APC, HPS6, TTL, FUZ, DCTPP1, SMIM26, COL25A1, KHDRBS3,
PTGES3L, SYDE2, YOD1, ZNF544, PUM1, LINS1, ZNF121, ALKBH6, SPG11, USP13, CLPP, DCAF8, KIF20A, HMCN1, MTRES1, CDR2, CDC37L1, ATRIP, KRABD3, EP300, C6orf136, SEC63, RBM17, ORC5, SLF2,
SIRT1, WDR7, ZNRD2, ERCC4, MRM3, ATE1, RUFY2, APLP2, UBL5, HPCAL4, TPCN1, SFPQ, MPP2, TMEM67, TADA1, GPN3, PPM1G, ZNF7, PTPN1, MCUB, TXNRD2, MDP1, PSME1, GPATCH3, CACTIN,
TAOK1, FDFT1, ARL2, ZNF143, CTTNBP2NL, ETAA1, ECT2, HOMER3, UBXN8, CIAO2A, MRTFA, NDUFV1, CARS2, RAI1, ZNF12, SLC26A6, PSMG2, ENSA, NRM, PLEKHA8, MTHFD2L, GABBR1, TRAM1L1, ATP13A1, TONSL,
NCKIPSD, ST6GALNAC6, STEAP1, RFC5, RARS1, ZBTB35, PNKD, MEX3A, LRWD1, MNT, MRPL20, PPP1R2, ZNF740, CDC26, DOHH, ANAPC11, XPA, SLC16A13, NIPSNAP2, RBL2, UPP2, ST8SIA4, MNMIP1, RNF139, RNASET2,
PSTPIP2, COPS9, ZMAT5, ZSWIM5, NUDCD1, METTL13, CSNK2B, RNF123, ARHGAP5, ARL13B, PANK4, SRGAP1, EPB41L1, GRPEL1, SKIC8, LEPROT, DDX25, CEP63, STARD9, MAD2L2, TMEM141, SCN1B, ACTR3, ZNF674, CSKMT,
PLSCR1, MED4, TSTD3P, TAF7, SLC38A10, FAM43A, LARGE2, HLTF, NCKAP5L, PPHLN1, PROCA1, PPP1R3B, FAM193A, SH2D7, ODC1, LETM1, PTCH2, ATL1, TYMS, ANKRD23, ZNF112, ZNF547, PDLIM3, CRABP2, SEMA7A,
ATP5MC1, EIF3A, NBN, FAM219B, CAPG, TOPBP1, TRMT5, NOSIP, VPS26C, AEBP2, SUPT6H, RABAC1, NHSL1, UBIAD1, NSUN5, C1orf52, ANKRD27, COPS7B, ANKRD46, HDHD2, HPS3, MYORG, NTRK1, SYF2, CHMP2B,
ZSCAN32, MED12, PAG1, PDLIM1, ARHGDIA, DCLRE1A, ENDOG, RAG1, MICU2, CFAP68, FGD4, NKX6-1, SPAG16, MINPP1, SAMHD1, HADH, ACY1, STK36, NBR1, GET4, COX5B, RFT1, NOP14, C9orf40, DDIT4,
RPS27, ZMYM1, STMN1, ZNF737, BTG1, TULP3, OFD1, RAE1, OPTN, ELP4, USP7, BOLA1, STAM2, KYAT1, POLRMT, SVIP, CCNH, KCTD20, C2CD3, LRRC47, LRRC8A, RABEP2, DNAAF3, CCDC91, GDI2,
LMBR1L, CNIH4, MAGT1, ISCA2, MRPL15, NOXO1, PGBD3, BICD1, PSMB7, MFAP3, GPR63, FBXO31, ANAPC4, LIN54, VPS51, RTL8C, CCT7, LMF2, CDK19, AEN, GINS1, EEF1E1-BLOC1S5, REEP3, E2F3, TOMM5,
NGDN, STAT3, RALGAPB, PPP6R1, DDX31, C16orf95, SDR39U1, KLF7, TRAM2, UQCRC2, MIER1, ANAPC5, SINHCAF, SAP30, PRICKLE2, ARMC6, MFHAS1, TRIM68, TMEM127, SMYD4, NPY, NFE2L3, IKBKG, DUSP8, C11orf24,
RIOK2, LCN15, SCLT1, STAM, TMEM200B, CPEB1, TREX2, GYS1, KMT5B, NCAPD2, TTC13, FAM13C, SPSB2, SMAP2, FNDC11, VPS29, SLC7A7, PVALEF, TEX14, PDSS1, SPDL1, PABPC1L, B4GALT6, ZNF319, PAXBP1,
RPF2, CWC15, MAFB, VRTN, SMIM12, MISO1, RMND1, PMS2, SDHB, NAMPT, TP53, C15orf61, E4F1, TAGLN2, INTS3, PRPS1, KANSL3, DBT, COCH, RPAP2, GFM1, BORCS7-ASMT, SMPDL3A, PARP8, NDUFA5,
TTC9C, DPY19L4, ARHGAP33, ACTB, MBD5, E2F1, UVSSA, PSMD8, H2BC17, HYAL3, LONP2, MESP1, COQ10B, DTWD1, EIF2S3, DDX52, INTS14, P2RX6, BSN, WDR77, ZNF365, KCTD13, ADISSP, ENTPD7, POMT2,
CFAP36, TNRC6C, MPC1, NFIC, SUV39H2, TMA16, MXI1, RGS3, USPL1, UMPS, SLC41A2, SLC35G1, DOT1L, WDR81, SUMF1, SLC17A5, EIF4B, C17orf107, CYP46A1, TSTD2, HOXA6, SRBD1, ITPA, GTPBP3, TLN1,
ZHX1-C8orf76, GOLGA5, NEK8, SSX2IP, PES1, HIF1AN, SHISA5, NME2, SAP18, MTRF1L, SLC30A9, HOXC9, TOP2B, H2AC6, ZNF438, WDR12, DGAT2, FXN, BABAM1, ADAMTS1, GUF1, SQSTM1, RPLP1, LYPD5, ATF7IP2,
ARMH1, DNAJC13, SLC2A4, ZNF564, LCAT, VPS72, RGS10, TBCB, VASP, TMIE, RC3H1, TMEM168, DPH3, VPS18, FERMT3, PBRM1, FAM177A1, ACBD3, PPIF, FNDC3A, C1QTNF12, CIAPIN1, SEMA3B, CUL5, OGFR,
RAB5A, CANX, ECHDC2, CXorf58, ZNF26, ARHGEF11, FTL, WHRN, TRIB2, STK25, GLUD1, ZNF675, NFRKB, ZNF251, ABCE1, STAT1, SCO1, SALL2, SAMD4A, BRCA1, SLIRP-OT1, SMO, HSPA2, PPP1R12C, MYG1,
SNAI2, CUL4A, BTAF1, DKK1, SLCO6A1, MKLN1, USP37, WBP11, STC2, NUDT7, PSMC5, METTL3, MRPL1, ZNF425, XRCC2, MYL6B, ZFP69, BCL7C, GNL3, MIB2, MAN2C1, OSBP2, ZC3H18, SPOPL, LAP3,
TMED5, ZDHHC22, MTERF1, CNIH3, PNKP, ZNF552, HNRNPM, CEP76, URB1, SEC16A, CNKSR3, PFKL, UBQLN1, HSPB6, DEPDC1B, PPARGC1B, RGS19, RPSA, TMEM63A, TPBG, EIF2B4, DYNC2I1, RAVER1, INTS11, CLUH,
PMEPA1, MPHOSPH8, SUPT4H1, ARRDC1, RDM1, TRMU, S100A7, C1QL4, PIGT, TASP1, FAM53C, TTBK2, REEP5, AVL9, SKI, NCAPG2, RBPMS, ZNF138, GOLGA4, NDUFA6, CD63, AATF, LTA4H, PC, ZNF574,
ABCF3, PPME1, NAA30, DCPH1, GLCE, PSPN, ZSWIM7, DHCR24, GPHN, CCNG1, ACADSB, PEAK3, EXD1, PYGL, FBXO33, ZFP14, HNRNPA1, PIGO, ZFP62, ZNF530, DPEP1, GTF2E2, NHLRC2, HIC1, TCAIM,
TMEM234, MACROH2A1, GPR107, FLYWCH1, SP4, ANAPC2, MAIP1, NDRG4, C1orf74, SLIRP, EDEM1, CISD3, ZFP1, MED31, PPARD, STN1, C11orf96, RHOA, RELL2, KRT10, DTYMK, RNF115, MIX23, ANKAR, MRPL54,
NAV2, RABGAP1L, PIGP, ATN1, CNTN2, HSPA5, MSMP, NR4A1, MRPL27, WDR26, SWI5, MRAS, NES, VAMP3, CHTF18, ADPRM, ASCC2, PRKCI, TIMM17B, QRICH1, PPP1R7, ARL6, UGGT2, PNRC2, GHDC,
PURG, ZNF772, HPS4, ARID5A, FAM86B1, SET, TOX, GLIPR1L1, SMOX, TMEM74, ZCCHC8, ASB1, AFTPH, ITCH, DTL, CEPT1, SRSF11, HSBP1L1, GCFC2, LGMN, USP53, DCP1B, PLPP1, LRATD2, LURAP1,
MPV17L2, IL12A, RBM5, AHSA1, NSRP1, VAMP2, ASCC3, TRIM39, UBALD1, RTN3, FBXO22, DPYSL2, ODAD4, ZNF57, CLTB, RFLNA, PLCXD2, TRIR, PPP1R10, USP34, NOTUM, MDH2, BAHCC1, ZFP36L1, BLCAP,
MRPL4, LIG4, SBNO2, CCNT2, PYCR2, CASD1, GULP1, EFCAB7, ATP2C1, CENPN, SUPT16H, RAB11FIP3, MTSS2, RIPK2, HLA-C, C12orf57, AHCY, RRM2B, PFKM, ITPK1, DCTN1, BCKDHB, BCAT2, TNS2, MMP16,
ANKH, RNF6, SDSL, PAPOLA, ING1, BAG5, CRTC2, GEMIN7, CETN2, HAUS6, ADA, DDAH2, TMCC2, TWF1, HDAC5, ADSL, MRGBP, ZNF773, DNPEP, TTLL3, DAGLB, TDRD12, BPTF, EFNB1, UGGT1,
NINJ1, ATP5F1B, CEP57, FZD9, GLIS1, B4GALT4, ZNF410, POLR3K, CAPN5, APOE, SORBS3, ARL16, SF3B1, DYNC2H1, ACTMAP, CCDC87, MIA3, ANKRD16, SULF2, TMEM116, ELMO2, EBF1, GMEB2, EIF2B2, KDM5C,
PLA2G6, ARIH1, SEPTIN10, TRIP13, BUD31, KLK6, ANKRD37, SFXN3, EPB41L2, EYA3, OCIAD1, CEP192, ZNF280B, PPP4C, BMP6, FHOD3, ALDH2, THYN1, BARHL1, NPM1, PIGF, LGALS3BP, DCAF5, SRSF3, RNASEH2B,
ELAC1, TIMM44, TRIM52, RCC1L, RNF24, TSEN54, SEPTIN9, DISP3, CCAR2, GRWD1, SCFD1, AK4, GMPPA, CST3, SAXO5, DDX1, SSBP1, PPAN, HMGB2, KDM5A, EXO1, CORIN, IMPA1, RNF152, GOSR1
